Organoid Nevus Phakomatosis
Homo sapiens, DisGeNET, all sources

UMLS: C0265329
Class: Disease or Syndrome

Score 0.3 or more (3):
- KRAS (KRas proto-oncogene, GTPase)
- HRAS (HRas proto-oncogene, GTPase)
- NRAS (NRAS proto-oncogene, GTPase)

Score below 0.1, mostly text-mined (4):
FGFR3, GNAS, ENPP1, FGF23
